Organism: Homo sapiens
Source: Harmonizome dataset GO Biological Process Annotations
Set type: biological process
Association: gene-biological process associations from curated gene annotations
Measurement: association by literature curation

Genes (35):
ACTN4, ANK3, ATP1A2, ATP1B1, CAMK2D, CAV3, CHP1, DMD, DRD3, DRD4, FGF12, FXYD1, FXYD2, FXYD3, FXYD4, FXYD5, FXYD7, GLRX, GPD1L, NEDD4L, NHERF1, PRKCE, PTPN3, RANGRF, SCN1B,
SCN2B, SCN3B, SCN4B, SLC9A1, STOM, TESC, UTRN, WNK2, WNK3, YWHAH

Gene list: regulation of sodium ion transmembrane transporter activity
Any process that modulates the frequency, rate or extent of sodium ion transmembrane transporter activity. (Gene Ontology, GO_2000649)
Link: http://amigo.geneontology.org/amigo/term/GO:2000649
